# Childhood Brain Neoplasm

Organism: Homo sapiens
Source: Harmonizome dataset DisGeNET Gene-Disease Associations
Set type: disease
Association: gene-disease associations curated from genetic association studies
Measurement: genetic association by data aggregation from genome-wide association and other genetic association studies

Genes (42):
- ABCG2 (ATP binding cassette subfamily G member 2 (JR blood group))
- ACVR1 (activin A receptor type 1)
- AICDA (activation induced cytidine deaminase)
- ALK (ALK receptor tyrosine kinase)
- ASAH1 (N-acylsphingosine amidohydrolase 1)
- ATOH1 (atonal bHLH transcription factor 1)
- BMI1 (BMI1 proto-oncogene, polycomb ring finger)
- BRAF (B-Raf proto-oncogene, serine/threonine kinase)
- CASP14 (caspase 14)
- CD274 (CD274 molecule)
- COMT (catechol-O-methyltransferase)
- CST6 (cystatin E/M)
- CYP1A1 (cytochrome P450 family 1 subfamily A member 1)
- EPHX1 (epoxide hydrolase 1)
- ERBB2 (erb-b2 receptor tyrosine kinase 2)
- FASLG (Fas ligand)
- FBXW7 (F-box and WD repeat domain containing 7)
- GSTM1 (glutathione S-transferase mu 1)
- GSTM3 (glutathione S-transferase mu 3)
- GSTT1 (glutathione S-transferase theta 1)
- H3-3A (H3.3 histone A)
- H3-3B (H3.3 histone B)
- HPSE (heparanase)
- KIT (KIT proto-oncogene, receptor tyrosine kinase)
- LIN28A (lin-28 RNA binding posttranscriptional regulator A)
- MAP2K7 (mitogen-activated protein kinase kinase 7)
- MSH2 (mutS homolog 2)
- MYC (MYC proto-oncogene, bHLH transcription factor)
- NF1 (neurofibromin 1)
- NGF (nerve growth factor)
- NGFR (nerve growth factor receptor)
- NRAS (NRAS proto-oncogene, GTPase)
- OTX2 (orthodenticle homeobox 2)
- PTGDS (prostaglandin D2 synthase)
- RASA1 (RAS p21 protein activator 1)
- RGS6 (regulator of G protein signaling 6)
- SHH (sonic hedgehog signaling molecule)
- SMUG1 (single-strand-selective monofunctional uracil-DNA glycosylase 1)
- SOX9 (SRY-box transcription factor 9)
- TERT (telomerase reverse transcriptase)
- TNFRSF11B (TNF receptor superfamily member 11b)
- TP53 (tumor protein p53)

Link: https://www.disgenet.org/browser/0/1/0/C0220603
